Phenotype: chemical compound accumulation: increased (sodium(1+))
Species: Saccharomyces cerevisiae S288C
Database: Saccharomyces Genome Database phenotype annotations
Parent terms: is a chemical compound accumulation: increased

Genes whose perturbation gives this phenotype (34):
- DCV1 (Dcv1p): null, systematic mutation set PMID:23151179
- SDS3 (Sds3p): null, systematic mutation set PMID:23151179
- VPS35 (retromer subunit VPS35): null, systematic mutation set PMID:23151179
- ALG8 (dolichyl-P-Glc:Glc1Man(9)GlcNAc(2)-PP-dolichol alpha-1,3-glucosyltransferase): null, systematic mutation set PMID:23151179
- RSM25 (mitochondrial 37S ribosomal protein mS23 RSM25): null, systematic mutation set PMID:23151179
- YML082W (putative cystathionine gamma-synthase): null, systematic mutation set PMID:23151179
- BRE5 (Bre5p): null, systematic mutation set PMID:23151179
- FAA3 (long-chain fatty acid-CoA ligase FAA3): null, systematic mutation set PMID:23151179
- FYV10 (glucose-induced degradation complex subunit FYV10): null, systematic mutation set PMID:23151179
- VPS24 (ESCRT-III subunit protein VPS24): null, systematic mutation set PMID:23151179
- YML083C (uncharacterized protein): null, systematic mutation set PMID:23151179
- CPR3 (peptidylprolyl isomerase CPR3): null, systematic mutation set PMID:23151179
- VPS28 (ESCRT-I subunit protein VPS28): null, systematic mutation set PMID:23151179
- VMA10 (H(+)-transporting V1 sector ATPase subunit G): null, systematic mutation set PMID:23151179
- VAM3 (SNAP receptor VAM3): null, systematic mutation set PMID:23151179
- SPR28 (septin SPR28): null, systematic mutation set PMID:23151179
- PIF1 (DNA helicase PIF1): null, systematic mutation set PMID:23151179
- VMA16 (H(+)-transporting V0 sector ATPase subunit c''): null, systematic mutation set PMID:23151179
- MAC1 (Mac1p): null, systematic mutation set PMID:23151179
- YNR005C: null, systematic mutation set PMID:23151179
- TEF4 (translation elongation factor EF1B gamma): null, systematic mutation set PMID:23151179
- STP22 (ubiquitin-binding ESCRT-I subunit protein STP22): null, systematic mutation set PMID:23151179
- VMA8 (H(+)-transporting V1 sector ATPase subunit D): null, systematic mutation set PMID:23151179
- TLD1 (triglyceride-associated lipolysis regulator TLD1): null, classical genetics, amphotericin B (0.2-0.3μg/ml), notable increase in intracellular sodium levels in the AmB-treated null mutant compared to wt PMID:39245192
- YIL054W (uncharacterized protein): null, systematic mutation set PMID:23151179
- DID2 (Did2p): null, systematic mutation set PMID:23151179
- PMP3 (Pmp3p): null, classical genetics, amphotericin B (0.2-0.3μg/ml), notable increase in intracellular sodium levels in the AmB-treated null mutant compared to wt PMID:39245192
- LPD1 (dihydrolipoyl dehydrogenase): null, systematic mutation set PMID:23151179
- TDA9 (Tda9p): null, systematic mutation set PMID:23151179
- AIM33 (cytochrome-b5 reductase): null, systematic mutation set PMID:23151179
- CKB2 (casein kinase 2 regulatory subunit CKB2): null, systematic mutation set PMID:23151179
- SRN2 (ESCRT-I subunit protein SRN2): null, systematic mutation set PMID:23151179
- VMA6 (H(+)-transporting V0 sector ATPase subunit d): null, systematic mutation set PMID:23151179
- VAM7 (Vam7p): null, systematic mutation set PMID:23151179
